GO Biological Process Annotations 2023
Organism: Homo sapiens
Source: Harmonizome
curated annotations of genes with biological processes

TFR2 (endocytic iron import into cell)
TERT, TSKU (positive regulation of hair cycle; Any process that activates or increases the frequency, rate or extent of the cyclical phases of growth (anagen), regression (catagen), quiescence (telogen), and shedding (exogen) in the life of a hair. (Gene Ontology, GO_0042635))
ALDH7A1, BCHE, CHDH, DMGDH, ENPP6, SLC44A1 (choline metabolic process; The chemical reactions and pathways involving choline (2-hydroxyethyltrimethylammonium), an amino alcohol that occurs widely in living organisms as a constituent of certain types of phospholipids and in the neurotransmitter acetylcholine. (Gene Ontology, GO_0019695))
PIK3CG, ZC3H12A (negative regulation of cardiac muscle contraction; Any process that stops, prevents, or reduces the frequency, rate or extent of cardiac muscle contraction. (Gene Ontology, GO_0055118))
NAA20 (N-terminal peptidyl-glutamine acetylation)
SCARB2 (regulation of glucosylceramidase activity)
CD300LF (interleukin-13-mediated signaling pathway; A series of molecular signals initiated by the binding of interleukin-13 to a receptor on the surface of a cell, and ending with regulation of a downstream cellular process, e.g. transcription. (Gene Ontology, GO_0035772))
AKT1, DDX11, PCNA, PRKCD, RPS3 (positive regulation of deoxyribonuclease activity; Any process that activates or increases the frequency, rate or extent of deoxyribonuclease activity, the hydrolysis of ester linkages within deoxyribonucleic acid. (Gene Ontology, GO_0032077))
ABI3, ARHGEF9, LRFN4, LRRC4B (regulation of postsynaptic specialization assembly)
RRM1, RRM2, RRM2B (deoxyribonucleotide biosynthetic process; The chemical reactions and pathways resulting in the formation of a deoxyribonucleotide, a compound consisting of deoxyribonucleoside (a base linked to a deoxyribose sugar) esterified with a phosphate group at either the 3' or 5'-hydroxyl group of the sugar. (Gene Ontology, GO_0009263))
ATG4B, OC90, OTOL1 (otolith mineralization; The precipitation of specific crystal forms of calcium carbonate with extracellular matrix proteins in the otolith organs of the vertebrate inner ear. (Gene Ontology, GO_0045299))
FYN, GRIN1 (response to glycine)
SPINK13 (negative regulation of acrosome reaction; Any process that stops, prevents or reduces the frequency, rate or extent of acrosome reaction. (Gene Ontology, GO_1902225))
EPPIN, SEMG1 (negative regulation of flagellated sperm motility; Any process that stops, prevents or reduces the frequency, rate or extent of sperm motility. (Gene Ontology, GO_1901318))
DCTPP1, ENPP1, ENPP3, ITPA, SMPDL3A (nucleoside triphosphate catabolic process; The chemical reactions and pathways resulting in the breakdown of a nucleoside triphosphate, a compound consisting of a nucleobase linked to a deoxyribose or ribose sugar esterified with triphosphate on the sugar. (Gene Ontology, GO_0009143))
PIH1D1, SMARCA4, SMARCB1, UBTF (regulation of glucose mediated signaling pathway)
AVPR1B, PLA2G10, PLA2R1, SYK (regulation of arachidonic acid secretion; Any process that modulates the rate, frequency, or extent of arachidonic acid secretion, the controlled release of arachidonic acid from a cell or a tissue. (Gene Ontology, GO_0090237))
ABCB1, CFTR, TCAF1 (positive regulation of anion channel activity; Any process that activates or increases the frequency, rate or extent of anion channel activity. (Gene Ontology, GO_1901529))
GRM6, OPN3 (detection of light stimulus; The series of events in which a light stimulus (in the form of photons) is received and converted into a molecular signal. (Gene Ontology, GO_0009583))
ABCG1, SLC10A7, VLDLR (glycoprotein transport; The directed movement of a glycoprotein, any protein that contains covalently bound glycose (i.e. monosaccharide) residues, into, out of or within a cell, or between cells, by means of some agent such as a transporter or pore. (Gene Ontology, GO_0034436))
LILRB4, SART1, TNFSF9 (regulation of cytotoxic T cell differentiation; Any process that modulates the frequency, rate or extent of cytotoxic T cell differentiation. (Gene Ontology, GO_0045583))
TERF2 (regulation of telomere maintenance via recombination)
PARK7 (cellular detoxification of methylglyoxal)
NEMF (CAT tailing)
JAGN1, LBR, LEF1 (neutrophil differentiation; The process in which a myeloid precursor cell acquires the specialized features of a neutrophil. (Gene Ontology, GO_0030223))
JAM2, MSN, RAC2, ZAP70 (lymphocyte aggregation; The adhesion of one lymphocyte to one or more other lymphocytes via adhesion molecules. (Gene Ontology, GO_0071593))
INSM1, PAX6, RFX6 (pancreatic A cell differentiation; The process in which relatively unspecialized cells acquire specialized structural and functional features of a pancreatic A cell. A pancreatic A cell is a cell in the pancreas that secretes glucagon. (Gene Ontology, GO_0003310))
MESP1 (regulation of hepatocyte differentiation; Any process that modulates the frequency, rate or extent of hepatocyte differentiation. (Gene Ontology, GO_0070366))
FFAR4, FLNB (regulation of somatostatin secretion; Any process that modulates the rate, frequency, extent of the regulated release of somatostatin from secretory granules in the D cells of the pancreas. (Gene Ontology, GO_0090273))
PTHLH, RFLNA, RFLNB (regulation of chondrocyte development; Any process that modulates the rate, frequency, or extent of the process whose specific outcome is the progression of a chondrocyte over time, from its commitment to its mature state. Chondrocyte development does not include the steps involved in committing a chondroblast to a chondrocyte fate. (Gene Ontology, GO_0061181))
